Gene list: Pancreatic agenesis
Species: Homo sapiens
Database: Enrichr library Jensen DISEASES
Set type: genes associated with a disease
Resource: http://diseases.jensenlab.org/

Genes (14):
- PCIF1 (phosphorylated CTD interacting factor 1)
- KCNJ11 (potassium inwardly rectifying channel subfamily J member 11)
- GATA4 (GATA binding protein 4)
- ABCC8 (ATP binding cassette subfamily C member 8)
- NEUROG3 (neurogenin 3)
- GATA6 (GATA binding protein 6)
- RBPJL (recombination signal binding protein for immunoglobulin kappa J region like)
- PTF1A (pancreas associated transcription factor 1a)
- SOX17 (SRY-box transcription factor 17)
- PDX1 (pancreatic and duodenal homeobox 1)
- RNU105C (RNA, U105C small nucleolar)
- NKX2-6 (NK2 homeobox 6)
- HMX1 (H6 family homeobox 1)
- INS (insulin)
